Curated gene-disease associations, DisGeNET
Organism: Homo sapiens

Digestive Epilepsy: KCNT1
Digestive System Neoplasms: GHSR, TYMS
Digital Arthropathy-Brachydactyly, Familial: TRPV4
Digitorenocerebral Syndrome: TBC1D24
Dihydropyrimidinase deficiency: DPYS
Dihydropyrimidine Dehydrogenase Deficiency: DPYD
Dihydropyrimidinuria: DPYS, DPYD
Dilatation of aorta: NPR3
Dilatation of the bladder: MYOCD
Dimethylglycine Dehydrogenase Deficiency: DMGDH
Diplegic Infantile Cerebral Palsy: POMC
Direct Hyperbilirubinemia, Neonatal: IKBKB, NCOR1, UGT1A1
Disorder of the optic nerve: PAX6
Disorders of Porphyrin Metabolism: ALAS1
Disproportionate tall stature: DLG4
Disruptive Behavior Disorder: DRD4, S100B
Disruptive, Impulse Control, and Conduct Disorders: DRD3, DRD2, FOSB
Dissociated Nystagmus: RPGRIP1
Distal 17p13.3 microdeletion syndrome: YWHAE
Distal Myopathy 1: MYH7, TTN
Distal arthrogryposis syndrome: MYBPC1, TPM2
Distal arthrogryposis type 5D: ECEL1
Distal hereditary motor neuropathy type 7: DCTN1, SLC5A7
Distal monosomy 12p: ERC1
Distal monosomy 1q: ZBTB18
Distal muscle atrophy due to neurologic disease: ABHD12
Distal renal tubular acidosis co-occurrent with sensorineural deafness: ATP6V1B1
Distal sensory impairment: ABHD12
Distorted hearing: TTPA, NIPBL, SRRM4
Disturbance in mood: IFNG, TRPM2, SIRT2
Diverticulitis: FAM155A
Dizygotic twins (disorder): FSHR
Dmd-Associated Dilated Cardiomyopathy: DMD
Dominant dystrophic epidermolysis bullosa, albopapular type (disorder): COL7A1
Donnai-Barrow syndrome: LRP2
Donohue Syndrome: INSR
Dopa-Responsive Dystonia: GCH1, TH, SPR
Dorsolateral bowed, short radii: SHOX
Double Outlet Right Ventricle: CFC1, GDF1, YES1
Double Outlet Right Ventricle, Noncommitted VSD: GDF1, YES1, CFC1
